# Abnormal Heart Echocardiography Feature MP:0011925

Organism: Mus musculus
Source: Enrichr library MGI Mammalian Phenotype Level 4 2024
Set type: genes associated with a phenotype
Resource: http://www.informatics.jax.org/

Genes (43):
- Cldn12 (claudin 12)
- Ppp1r13l (protein phosphatase 1, regulatory subunit 13 like)
- Chchd10 (coiled-coil-helix-coiled-coil-helix domain containing 10)
- Lztr1 (leucine-zipper-like transcriptional regulator, 1)
- Ctsl (cathepsin L)
- Kcnj8 (potassium inwardly-rectifying channel, subfamily J, member 8)
- Rbm20 (RNA binding motif protein 20)
- Rit1 (Ras-like without CAAX 1)
- Nebl (nebulette)
- Uvrag (UV radiation resistance associated gene)
- Lemd2 (LEM domain containing 2)
- Asxl3 (ASXL transcriptional regulator 3)
- Stk39 (serine/threonine kinase 39)
- Lmna (lamin A)
- Rangrf (RAN guanine nucleotide release factor)
- Smarcd3 (SWI/SNF related BAF chromatin remodeling complex subunit D3)
- Ank2 (ankyrin 2, brain)
- Dsp (desmoplakin)
- Nexn (nexilin)
- Emd (emerin)
- Mrgprd (MAS-related GPR, member D)
- Jup (junction plakoglobin)
- Abcc9 (ATP-binding cassette, sub-family C member 9)
- Ppp3r1 (protein phosphatase 3, regulatory subunit B, alpha isoform (calcineurin B, type I))
- Dsg2 (desmoglein 2)
- Ace2 (angiotensin converting enzyme 2)
- Scn5a (sodium channel, voltage-gated, type V, alpha)
- Mybpc3 (myosin binding protein C, cardiac)
- Hrc (histidine rich calcium binding protein)
- Tnnc1 (troponin C, cardiac/slow skeletal)
- Mypn (myopalladin)
- Synm (synemin, intermediate filament protein)
- Ddr2 (discoidin domain receptor family, member 2)
- Csrp3 (cysteine and glycine-rich protein 3)
- Rbpj (recombination signal binding protein for immunoglobulin kappa J region)
- Zfpm2 (zinc finger protein, multitype 2)
- Pde1a (phosphodiesterase 1A, calmodulin-dependent)
- Galnt1 (polypeptide N-acetylgalactosaminyltransferase 1)
- Chd4 (chromodomain helicase DNA binding protein 4)
- Myh6 (myosin, heavy polypeptide 6, cardiac muscle, alpha)
- Tnnt2 (troponin T2, cardiac)
- Ryr2 (ryanodine receptor 2, cardiac)
- Pkn1 (protein kinase N1)
